Cell type: Naive CD8+ T cell, Peripheral blood
Species: Homo sapiens
Database: CellMarker 2.0
Cell Ontology: CL:0000895
Papers: Landscape of Infiltrating T Cells in Liver Cancer Revealed by Single-Cell Sequencing. Cell 2017 (PMID 28622514) | Beta cell-specific CD8 T cells maintain stem cell memory-associated epigenetic programs during type 1 diabetes +. Nature immunology 2020 (PMID 32231298) | Single Cell Transcriptomics Implicate Novel Monocyte and T Cell Immune Dysregulation in Sarcoidosis. Frontiers in immunology 2020 (PMID 33363531) | Differential DNA Damage Response of Peripheral Blood Lymphocyte Populations. Frontiers in immunology 2021 (PMID 34594342) | Integrating single-cell sequencing data with GWAS summary statistics reveals CD16+monocytes and memory CD8+T cells involved in severe COVID-19. Genome medicine 2022 (PMID 35172892)
Tissue: Peripheral blood
Condition: normal

Marker genes (108):
- ABLIM1 (actin binding LIM protein 1): single-cell sequencing (PMID 28622514)
- ACTN1 (actinin alpha 1): single-cell sequencing (PMID 28622514)
- AIF1 (allograft inflammatory factor 1): single-cell sequencing (PMID 28622514)
- APBA2 (amyloid beta precursor protein binding family A member 2): single-cell sequencing (PMID 28622514)
- APEX1 (apurinic/apyrimidinic endodeoxyribonuclease 1): single-cell sequencing (PMID 28622514)
- ARHGAP45 (Rho GTPase activating protein 45): single-cell sequencing (PMID 28622514)
- ARHGEF18 (Rho/Rac guanine nucleotide exchange factor 18): single-cell sequencing (PMID 28622514)
- ARMH1 (armadillo like helical domain containing 1): reported as C1orf228; single-cell sequencing (PMID 28622514)
- ATM (ATM serine/threonine kinase): single-cell sequencing (PMID 28622514)
- BACH2 (BACH transcriptional regulator 2): single-cell sequencing (PMID 28622514)
- BEX4 (brain expressed X-linked 4): single-cell sequencing (PMID 28622514)
- C1orf162 (chromosome 1 open reading frame 162): single-cell sequencing (PMID 28622514)
- CA6 (carbonic anhydrase 6): single-cell sequencing (PMID 28622514)
- CAMK4 (calcium/calmodulin dependent protein kinase IV): single-cell sequencing (PMID 28622514)
- CCR7 (C-C motif chemokine receptor 7): reported as CD197; experiment (PMID 32231298, 34594342, 35172892); single-cell sequencing (PMID 28622514)
- CD248 (CD248 molecule): single-cell sequencing (PMID 28622514)
- CD3: experiment (PMID 34594342)
- CD3D (CD3 delta subunit of T-cell receptor complex): experiment (PMID 33363531, 35172892)
- CD3E (CD3 epsilon subunit of T-cell receptor complex): experiment (PMID 35172892)
- CD45RA: experiment (PMID 32231298, 34594342)
- CD55 (CD55 molecule (Cromer blood group)): single-cell sequencing (PMID 28622514)
- CD8A (CD8 subunit alpha): reported as CD8; experiment (PMID 32231298, 33363531, 34594342, 35172892)
- CD8B (CD8 subunit beta): experiment (PMID 33363531)
- CEP68 (centrosomal protein 68): single-cell sequencing (PMID 28622514)
- COQ8A (coenzyme Q8A): single-cell sequencing (PMID 28622514)
- DGKA (diacylglycerol kinase alpha): single-cell sequencing (PMID 28622514)
- EEF2 (eukaryotic translation elongation factor 2): single-cell sequencing (PMID 28622514)
- EEIG1 (estrogen-induced osteoclastogenesis regulator 1): single-cell sequencing (PMID 28622514)
- EIF3E (eukaryotic translation initiation factor 3 subunit E): single-cell sequencing (PMID 28622514)
- EIF3L (eukaryotic translation initiation factor 3 subunit L): single-cell sequencing (PMID 28622514)
- EPHX2 (epoxide hydrolase 2): single-cell sequencing (PMID 28622514)
- EXOSC8 (exosome component 8): single-cell sequencing (PMID 28622514)
- FAM117B (family with sequence similarity 117 member B): single-cell sequencing (PMID 28622514)
- FKBP5 (FKBP prolyl isomerase 5): single-cell sequencing (PMID 28622514)
- FOXP1 (forkhead box P1): single-cell sequencing (PMID 28622514)
- GAS5 (growth arrest specific 5): single-cell sequencing (PMID 28622514)
- GCSAM (germinal center associated signaling and motility): single-cell sequencing (PMID 28622514)
- GIMAP2 (GTPase, IMAP family member 2): single-cell sequencing (PMID 28622514)
- GPR155 (G protein-coupled receptor 155): single-cell sequencing (PMID 28622514)
- GPR183 (G protein-coupled receptor 183): single-cell sequencing (PMID 28622514)
- IGF1R (insulin like growth factor 1 receptor): single-cell sequencing (PMID 28622514)
- ITFG2 (integrin alpha FG-GAP repeat containing 2): single-cell sequencing (PMID 28622514)
- LDHB (lactate dehydrogenase B): single-cell sequencing (PMID 28622514)
- LDLRAP1 (low density lipoprotein receptor adaptor protein 1): single-cell sequencing (PMID 28622514)
- LEF1 (lymphoid enhancer binding factor 1): experiment (PMID 35172892); single-cell sequencing (PMID 28622514)
- LEF1-AS1 (LEF1 antisense RNA 1): single-cell sequencing (PMID 28622514)
- LINC01550 (long independently transcribed non-coding RNA 1550): single-cell sequencing (PMID 28622514)
- LMO7 (LIM domain 7): single-cell sequencing (PMID 28622514)
- LRRC75A (leucine rich repeat containing 75A): single-cell sequencing (PMID 28622514)
- LRRN3 (leucine rich repeat neuronal 3): single-cell sequencing (PMID 28622514)
- MAL (mal, T cell differentiation protein (MAL blood group)): single-cell sequencing (PMID 28622514)
- MAML2 (mastermind like transcriptional coactivator 2): single-cell sequencing (PMID 28622514)
- MLXIP (MLX interacting protein): single-cell sequencing (PMID 28622514)
- MYC (MYC proto-oncogene, bHLH transcription factor): single-cell sequencing (PMID 28622514)
- NDFIP1 (Nedd4 family interacting protein 1): single-cell sequencing (PMID 28622514)
- NELL2 (neural EGFL like 2): single-cell sequencing (PMID 28622514)
- NOG (noggin): single-cell sequencing (PMID 28622514)
- NOP53 (NOP53 ribosome biogenesis factor): reported as GLTSCR2; single-cell sequencing (PMID 28622514)
- NOSIP (nitric oxide synthase interacting protein): single-cell sequencing (PMID 28622514)
- NPAT (nuclear protein, coactivator of histone transcription): single-cell sequencing (PMID 28622514)
- NPM1 (nucleophosmin 1): single-cell sequencing (PMID 28622514)
- NT5E (5'-nucleotidase ecto): single-cell sequencing (PMID 28622514)
- OXNAD1 (oxidoreductase NAD binding domain containing 1): single-cell sequencing (PMID 28622514)
- PASK (PAS domain containing serine/threonine kinase): single-cell sequencing (PMID 28622514)
- PDE3B (phosphodiesterase 3B): single-cell sequencing (PMID 28622514)
- PDK1 (pyruvate dehydrogenase kinase 1): single-cell sequencing (PMID 28622514)
- PIK3IP1 (phosphoinositide-3-kinase interacting protein 1): single-cell sequencing (PMID 28622514)
- PLEKHB1 (pleckstrin homology domain containing B1): single-cell sequencing (PMID 28622514)
- PRKCQ-AS1 (PRKCQ antisense RNA 1): single-cell sequencing (PMID 28622514)
- PSIP1 (PC4 and SRSF1 interacting protein 1): single-cell sequencing (PMID 28622514)
- R3HDM4 (R3H domain containing 4): single-cell sequencing (PMID 28622514)
- RACK1 (receptor for activated C kinase 1): single-cell sequencing (PMID 28622514)
- RASGRP2 (RAS guanyl releasing protein 2): single-cell sequencing (PMID 28622514)
- RCAN3 (regulator of calcineurin 3): single-cell sequencing (PMID 28622514)
- RIC3 (RIC3 acetylcholine receptor chaperone): single-cell sequencing (PMID 28622514)
- RPS8 (ribosomal protein S8): single-cell sequencing (PMID 28622514)
- S100A4 (S100 calcium binding protein A4): experiment (PMID 33363531)
- SCML4 (Scm polycomb group protein like 4): single-cell sequencing (PMID 28622514)
- SELL (selectin L): single-cell sequencing (PMID 28622514)
- SERINC5 (serine incorporator 5): single-cell sequencing (PMID 28622514)
- SGSM3 (small G protein signaling modulator 3): single-cell sequencing (PMID 28622514)
- SH3YL1 (SH3 and SYLF domain containing 1): single-cell sequencing (PMID 28622514)
- SINHCAF (SIN3-HDAC complex associated factor): reported as FAM60A; single-cell sequencing (PMID 28622514)
- SMAP2 (small ArfGAP2): single-cell sequencing (PMID 28622514)
- SNED1 (sushi, nidogen and EGF like domains 1): single-cell sequencing (PMID 28622514)
- SNHG29 (small nucleolar RNA host gene 29): reported as LRRC75A-AS1; single-cell sequencing (PMID 28622514)
- SNHG32 (small nucleolar RNA host gene 32): reported as C6orf48; single-cell sequencing (PMID 28622514)
- SNURF (SNRPN upstream open reading frame): single-cell sequencing (PMID 28622514)
- SPINT2 (serine peptidase inhibitor, Kunitz type 2): single-cell sequencing (PMID 28622514)
- SPTBN1 (spectrin beta, non-erythrocytic 1): single-cell sequencing (PMID 28622514)
- STMN3 (stathmin 3): single-cell sequencing (PMID 28622514)
- TCF7 (transcription factor 7): experiment (PMID 35172892); single-cell sequencing (PMID 28622514)
- THAP7 (THAP domain containing 7): single-cell sequencing (PMID 28622514)
- THEM4 (thioesterase superfamily member 4): single-cell sequencing (PMID 28622514)
- TMEM123 (transmembrane protein 123): single-cell sequencing (PMID 28622514)
- TMEM204 (transmembrane protein 204): single-cell sequencing (PMID 28622514)
- TMEM63A (transmembrane protein 63A): single-cell sequencing (PMID 28622514)
- TNFSF8 (TNF superfamily member 8): single-cell sequencing (PMID 28622514)
- TOMM7 (translocase of outer mitochondrial membrane 7): single-cell sequencing (PMID 28622514)
- TPCN1 (two pore segment channel 1): single-cell sequencing (PMID 28622514)
- TRABD2A (TraB domain containing 2A): single-cell sequencing (PMID 28622514)
- TRAP1 (TNF receptor associated protein 1): single-cell sequencing (PMID 28622514)
- TRMT1 (tRNA methyltransferase 1): single-cell sequencing (PMID 28622514)
- TXK (TXK tyrosine kinase): single-cell sequencing (PMID 28622514)
- UBQLN2 (ubiquilin 2): single-cell sequencing (PMID 28622514)
- VIPR1 (vasoactive intestinal peptide receptor 1): single-cell sequencing (PMID 28622514)
- WDR43 (WD repeat domain 43): single-cell sequencing (PMID 28622514)
- ZNF101 (zinc finger protein 101): single-cell sequencing (PMID 28622514)
